DYRK1A
Homo sapiens, Enrichr library KEA 2015

Set type: substrates of a kinase
Resource: http://amp.pharm.mssm.edu/Enrichr

Genes (18):
AMPH, DNM1, MAPT, TP53, DYRK1A, SF3B1, CASP9, POLR2A, SIRT1, CCNL2, CCND1, FOXO1, SNCA, RCAN1, PSEN1, CRY2, H3-3A, SPRY2
